Organism: Homo sapiens
Source: miEAA, miRTarBase mature

microRNAs (42):
hsa-miR-1178-3p hsa-miR-122b-5p hsa-miR-1304-3p hsa-miR-197-3p hsa-miR-1976 hsa-miR-20a-5p hsa-miR-2276-3p hsa-miR-33b-3p hsa-miR-371a-3p hsa-miR-371b-3p hsa-miR-378a-5p hsa-miR-4282 hsa-miR-4473 hsa-miR-4477a hsa-miR-4495 hsa-miR-4634 hsa-miR-4662a-5p hsa-miR-4666b hsa-miR-4671-3p hsa-miR-4676-5p hsa-miR-4695-3p hsa-miR-4716-5p hsa-miR-515-3p hsa-miR-519a-3p hsa-miR-519b-3p
hsa-miR-519c-3p hsa-miR-519e-3p hsa-miR-5693 hsa-miR-5698 hsa-miR-575 hsa-miR-627-3p hsa-miR-6499-3p hsa-miR-6728-3p hsa-miR-6790-3p hsa-miR-6821-3p hsa-miR-6823-5p hsa-miR-6828-3p hsa-miR-6832-3p hsa-miR-6858-3p hsa-miR-6890-3p hsa-miR-7109-3p hsa-miR-767-3p

microRNA set: UEVLD
